Relations of Homo sapiens BET1 in curated interaction databases, through Pathway Commons

BET1 interacts with ACBD3 (IntAct/BioGRID) [PMID 29568061]; ACIN1 (BioGRID) [PMID 22939629]; ACOT9 (IntAct/BioGRID) [PMID 29568061]; ADGRE5 (IntAct/BioGRID) [PMID 28514442, 33961781]; ADORA2A (IntAct/BioGRID) [PMID 32296183]; AGFG1 (IntAct/BioGRID) [PMID 29568061]; AHSA1 (IntAct/BioGRID) [PMID 29568061]; AIMP1 (IntAct/BioGRID) [PMID 29568061]; AKAP8L (IntAct/BioGRID) [PMID 29568061]; ANKS6 (IntAct/BioGRID) [PMID 32296183]; APBA2 (IntAct/BioGRID) [PMID 29568061]; APP (IntAct/BioGRID) [PMID 29568061]; APPL1 (IntAct/BioGRID) [PMID 29568061]; AQP6 (IntAct/BioGRID) [PMID 32296183]; ARF4 (IntAct/BioGRID) [PMID 29568061]; ARF6 (IntAct/BioGRID) [PMID 29568061]; ARFGAP2 (IntAct/BioGRID) [PMID 29568061]; ARFGAP3 (IntAct/BioGRID) [PMID 29568061]; ARFGEF1 (IntAct/BioGRID) [PMID 29568061]; ARFIP1 (IntAct/BioGRID) [PMID 29568061]; ARHGEF10 (IntAct/BioGRID) [PMID 29568061]; ARHGEF2 (IntAct/BioGRID) [PMID 29568061]; ASGR2 (IntAct/BioGRID) [PMID 32296183]; ASZ1 (IntAct/BioGRID) [PMID 32296183]; ATAD3B (IntAct/BioGRID) [PMID 29568061].
BET1 interacts with ATN1 (IntAct) [PMID 32814053]; ATP13A3 (BioGRID) [PMID 33961781]; ATP2A1 (BioGRID) [PMID 34079125]; ATP2A2 (IntAct/BioGRID) [PMID 29568061]; ATP2B1 (IntAct/BioGRID) [PMID 29568061]; ATP5F1C (IntAct/BioGRID) [PMID 29568061]; ATP5PO (IntAct/BioGRID) [PMID 29568061]; B3GAT1 (BioGRID) [PMID 34079125]; BANF1 (IntAct/BioGRID) [PMID 29568061]; BCCIP (IntAct/BioGRID) [PMID 29568061]; BCL2L13 (IntAct/BioGRID) [PMID 25416956]; BET1L (IntAct/BioGRID) [PMID 29568061]; BLZF1 (IntAct/BioGRID) [PMID 29568061]; BNIP1 (BioGRID) [PMID 33961781]; BSG (IntAct/BioGRID) [PMID 29568061]; C3orf52 (BioGRID) [PMID 33961781]; C5AR1 (BioGRID) [PMID 33961781]; C7orf50 (IntAct/BioGRID) [PMID 29568061]; CALU (IntAct/BioGRID) [PMID 29568061]; CANT1 (IntAct/BioGRID) [PMID 29568061]; CD74 (IntAct/BioGRID) [PMID 32296183]; CD79A (IntAct/BioGRID) [PMID 32296183]; CDC42 (BioGRID) [PMID 31871319]; CFTR (IntAct) [PMID 36012204]; CGRRF1 (IntAct/BioGRID) [PMID 32296183].
BET1 interacts with CHRNB1 (BioGRID) [PMID 33961781]; CHRNB2 (BioGRID) [PMID 33961781]; CISD2 (IntAct/BioGRID) [PMID 32296183]; CKAP4 (IntAct/BioGRID) [PMID 29568061]; CLCN7 (IntAct/BioGRID) [PMID 29568061]; CLDN7 (IntAct/BioGRID) [PMID 32296183]; CLEC10A (IntAct/BioGRID) [PMID 32296183]; CLINT1 (IntAct/BioGRID) [PMID 29568061]; CLPX (IntAct/BioGRID) [PMID 29568061]; CNBP (IntAct/BioGRID) [PMID 29568061]; CNP (IntAct/BioGRID) [PMID 29568061]; COG1 (IntAct/BioGRID) [PMID 29568061]; COPG1 (IntAct/BioGRID) [PMID 29568061]; COX4I1 (BioGRID) [PMID 33961781]; CPD (IntAct/BioGRID) [PMID 29568061]; CRB3 (IntAct/BioGRID) [PMID 32296183]; CREB3L1 (IntAct/BioGRID) [PMID 32296183]; CRELD1 (BioGRID) [PMID 33961781]; CUX1 (IntAct/BioGRID) [PMID 29568061, 33961781]; CYB561 (IntAct/BioGRID) [PMID 32296183]; CYBC1 (IntAct/BioGRID) [PMID 32296183]; CYFIP2 (IntAct/BioGRID) [PMID 29568061]; DARS1 (IntAct/BioGRID) [PMID 29568061]; DDX18 (IntAct/BioGRID) [PMID 29568061]; DDX19A (IntAct/BioGRID) [PMID 29568061].
BET1 interacts with DDX24 (IntAct/BioGRID) [PMID 29568061]; DDX39A (BioGRID) [PMID 32393512]; DDX52 (IntAct/BioGRID) [PMID 29568061]; DDX54 (IntAct/BioGRID) [PMID 29568061]; DDX56 (IntAct/BioGRID) [PMID 29568061]; DERL1 (BioGRID) [PMID 34079125]; DHCR7 (IntAct/BioGRID) [PMID 29568061]; DHX30 (IntAct/BioGRID) [PMID 29568061]; DMXL1 (IntAct/BioGRID) [PMID 29568061]; DPM1 (IntAct/BioGRID) [PMID 29568061]; DSG2 (IntAct/BioGRID) [PMID 29568061]; DST (IntAct/BioGRID) [PMID 29568061]; ECH1 (IntAct/BioGRID) [PMID 29568061]; EEA1 (BioGRID) [PMID 33961781]; EHBP1 (IntAct/BioGRID) [PMID 29568061]; EIF2S1 (IntAct/BioGRID) [PMID 29568061]; EIF2S2 (IntAct/BioGRID) [PMID 29568061]; ELOVL4 (IntAct/BioGRID) [PMID 32296183]; ELOVL5 (BioGRID) [PMID 34079125]; EMD (IntAct/BioGRID) [PMID 29568061, 34079125]; EPHA2 (IntAct/BioGRID) [PMID 29568061]; EPHA4 (IntAct/BioGRID) [PMID 29568061]; EPRS1 (IntAct/BioGRID) [PMID 29568061]; ERGIC2 (BioGRID) [PMID 34079125]; ERGIC3 (IntAct/BioGRID) [PMID 32296183].
BET1 interacts with ERLIN2 (IntAct/BioGRID) [PMID 29568061]; ESYT2 (IntAct/BioGRID) [PMID 29568061]; FAM131B (BioGRID) [PMID 29568061]; FAM135A (IntAct/BioGRID) [PMID 29568061]; FAM174A (IntAct/BioGRID) [PMID 32296183]; FAM209A (IntAct/BioGRID) [PMID 32296183]; FAM210B (IntAct/BioGRID) [PMID 32296183]; FAM234B (BioGRID) [PMID 33961781]; FAM91A1 (IntAct/BioGRID) [PMID 29568061]; FAM9B (IntAct/BioGRID) [PMID 25416956]; FANCI (IntAct/BioGRID) [PMID 29568061]; FHIP2A (IntAct/BioGRID) [PMID 34882091]; FLOT2 (IntAct/BioGRID) [PMID 29568061]; FMO1 (HPRD) [PMID 9094723]; FTSJ3 (IntAct/BioGRID) [PMID 29568061]; FYN (IntAct/BioGRID) [PMID 29568061]; GBF1 (IntAct/BioGRID) [PMID 29568061]; GCC1 (IntAct/BioGRID) [PMID 29568061]; GCC2 (IntAct/BioGRID) [PMID 29568061]; GGA3 (IntAct/BioGRID) [PMID 29568061]; GJA1 (IntAct/BioGRID) [PMID 29568061]; GJD3 (BioGRID) [PMID 34079125]; GLUD1 (IntAct/BioGRID) [PMID 29568061]; GNAS (IntAct/BioGRID) [PMID 29568061]; GOLGA2 (IntAct/BioGRID) [PMID 29568061].
BET1 interacts with GOLGA3 (IntAct/BioGRID) [PMID 29568061]; GOLGA4 (IntAct/BioGRID) [PMID 29568061]; GOLGA5 (IntAct/BioGRID) [PMID 29568061]; GOLGB1 (IntAct/BioGRID) [PMID 29568061]; GOPC (IntAct/BioGRID) [PMID 29568061]; GORAB (IntAct/BioGRID) [PMID 29568061]; GORASP2 (IntAct/BioGRID) [PMID 29568061, 35271311]; GOSR1 (IntAct/BioGRID/HPRD) [PMID 9094723, 11927603, 29568061, 33961781]; GOSR2 (IntAct/BioGRID/HPRD) [PMID 9094723, 29568061, 32296183, 33961781, 35271311]; GPR152 (IntAct/BioGRID) [PMID 32296183]; GPX8 (IntAct/BioGRID) [PMID 32296183]; GRPEL1 (IntAct/BioGRID) [PMID 29568061]; GTPBP4 (IntAct/BioGRID) [PMID 29568061]; HACD3 (IntAct/BioGRID) [PMID 29568061]; HADHA (IntAct/BioGRID) [PMID 29568061]; HAGH (IntAct/BioGRID) [PMID 29568061]; HAUS1 (IntAct/BioGRID) [PMID 28514442, 33961781]; HGS (IntAct/BioGRID) [PMID 29568061]; HLA-A (IntAct/BioGRID) [PMID 29568061]; HM13 (IntAct/BioGRID) [PMID 29568061]; HNF4A (BIND) [PMID 14988562]; HSD17B11 (BioGRID) [PMID 34079125]; HSD3B7 (BioGRID) [PMID 34079125]; HSPA1A (IntAct/BioGRID) [PMID 29568061]; HSPA1B (BioGRID) [PMID 29568061].
BET1 interacts with HSPA7 (BioGRID) [PMID 29568061]; HUWE1 (IntAct/BioGRID) [PMID 29568061]; HYOU1 (IntAct/BioGRID) [PMID 29568061]; IARS1 (IntAct/BioGRID) [PMID 29568061]; IFT20 (BioGRID) [PMID 33961781]; IGF2R (IntAct/BioGRID) [PMID 29568061]; IL20RA (IntAct/BioGRID) [PMID 28514442, 33961781]; IMMT (IntAct/BioGRID) [PMID 29568061]; ITM2C (IntAct/BioGRID) [PMID 29568061]; JAGN1 (IntAct/BioGRID) [PMID 32296183]; JPH1 (IntAct/BioGRID) [PMID 29568061]; KARS1 (IntAct/BioGRID) [PMID 29568061]; KASH5 (IntAct/BioGRID) [PMID 25416956, 32296183]; KCNB2 (IntAct/BioGRID) [PMID 29568061]; KCNE3 (BioGRID) [PMID 33961781]; KCNJ6 (IntAct/BioGRID) [PMID 32296183]; KIAA0319L (IntAct/BioGRID) [PMID 29568061]; KIDINS220 (IntAct/BioGRID) [PMID 29568061]; KLK6 (IntAct) [PMID 32814053]; KRR1 (IntAct/BioGRID) [PMID 29568061]; LAMP3 (BioGRID) [PMID 34079125]; LARS1 (IntAct/BioGRID) [PMID 29568061]; LEMD3 (IntAct/BioGRID) [PMID 29568061]; LMAN1 (IntAct/BioGRID) [PMID 29568061]; LMNA (BioGRID) [PMID 32344865].
BET1 interacts with LNPEP (IntAct/BioGRID) [PMID 29568061]; LRBA (IntAct/BioGRID) [PMID 29568061]; LRRC59 (BioGRID) [PMID 34079125]; LSR (IntAct/BioGRID) [PMID 29568061]; LYAR (IntAct/BioGRID) [PMID 29568061]; LYPD5 (IntAct/BioGRID) [PMID 32296183]; MAGEA11 (HPRD) [PMID 16189514]; MAGEA6 (IntAct/BioGRID) [PMID 25416956]; MANSC1 (IntAct/BioGRID) [PMID 28514442]; MARCHF4 (BioGRID) [PMID 33961781]; MARCKS (BioGRID) [PMID 34079125]; MB21D2 (IntAct/BioGRID) [PMID 29568061]; MFF (IntAct/BioGRID) [PMID 32296183]; MGST3 (IntAct/BioGRID) [PMID 32296183]; MON2 (IntAct/BioGRID) [PMID 29568061]; MOSPD2 (IntAct) [PMID 29858488]; MRPL47 (IntAct/BioGRID) [PMID 29568061]; MRPS18B (IntAct/BioGRID) [PMID 29568061]; MRTO4 (IntAct/BioGRID) [PMID 29568061]; NAPA (IntAct/BioGRID) [PMID 26344197, 29568061, 30833792, 33961781, 35271311]; NAPB (IntAct/BioGRID) [PMID 32296183]; NAPG (IntAct/BioGRID) [PMID 29568061, 33961781]; NBAS (BioGRID) [PMID 33961781]; NBEA (IntAct/BioGRID) [PMID 29568061]; NIFK (IntAct/BioGRID) [PMID 29568061].
BET1 interacts with NIP7 (IntAct/BioGRID) [PMID 29568061]; NKRF (IntAct/BioGRID) [PMID 29568061]; NOP16 (IntAct/BioGRID) [PMID 29568061]; NOP53 (IntAct/BioGRID) [PMID 29568061]; NOTCH2 (IntAct/BioGRID) [PMID 29568061]; NRSN1 (BioGRID) [PMID 33961781]; NSF (IntAct/BioGRID) [PMID 29568061, 35271311]; NSUN2 (IntAct/BioGRID) [PMID 29568061]; NUMB (IntAct/BioGRID) [PMID 29568061]; NUP155 (IntAct/BioGRID) [PMID 29568061, 34079125]; NUP188 (IntAct/BioGRID) [PMID 29568061]; NUP205 (IntAct/BioGRID) [PMID 29568061]; NUP35 (BioGRID) [PMID 32344865]; NUP93 (IntAct/BioGRID) [PMID 29568061]; OCLN (IntAct/BioGRID) [PMID 29568061]; OCRL (IntAct/BioGRID) [PMID 29568061]; OPA1 (BioGRID) [PMID 33961781]; OTULINL (BioGRID) [PMID 31056421]; PAFAH1B1 (IntAct/BioGRID) [PMID 29568061]; PCDH10 (BioGRID) [PMID 33961781]; PDCD11 (IntAct/BioGRID) [PMID 29568061]; PDXDC1 (IntAct/BioGRID) [PMID 29568061]; PES1 (IntAct/BioGRID) [PMID 29568061]; PGRMC1 (BioGRID) [PMID 35271311]; POLDIP3 (IntAct/BioGRID) [PMID 29568061].
BET1 interacts with PTBP3 (IntAct) [PMID 22575643]; PTGES (IntAct/BioGRID) [PMID 32296183]; RAB5C (IntAct/BioGRID) [PMID 29568061, 34079125]; RAB6A (IntAct/BioGRID) [PMID 29568061]; RAB7A (BioGRID) [PMID 34432599]; RAB9A (IntAct/BioGRID) [PMID 29568061]; RABEP1 (IntAct/BioGRID) [PMID 29568061]; RABL3 (IntAct/BioGRID) [PMID 29568061]; RABL6 (IntAct/BioGRID) [PMID 29568061]; RAC2 (BioGRID) [PMID 31871319]; RBM14 (IntAct/BioGRID) [PMID 29568061]; RBM28 (IntAct/BioGRID) [PMID 29568061]; RBM34 (IntAct/BioGRID) [PMID 29568061]; RCN1 (IntAct/BioGRID) [PMID 29568061]; REEP4 (IntAct/BioGRID) [PMID 32296183]; RELL1 (IntAct/BioGRID) [PMID 29568061]; RETREG3 (IntAct/BioGRID) [PMID 32296183]; RGP1 (IntAct/BioGRID) [PMID 29568061]; RHOA (BioGRID) [PMID 31871319]; RHOD (BioGRID) [PMID 31871319]; RHOG (BioGRID) [PMID 31871319]; RHOH (BioGRID) [PMID 31871319]; RIC1 (IntAct/BioGRID) [PMID 29568061]; RINT1 (BioGRID) [PMID 33961781]; RNF4 (BioGRID) [PMID 29180619].
BET1 interacts with RNF40 (HPRD) [PMID 16189514]; RPN1 (BioGRID) [PMID 32788342, 34079125]; RPN2 (IntAct/BioGRID) [PMID 29568061]; RRBP1 (IntAct/BioGRID) [PMID 29568061]; RRP12 (IntAct/BioGRID) [PMID 29568061]; RRP1B (IntAct/BioGRID) [PMID 29568061]; RRP8 (IntAct/BioGRID) [PMID 29568061]; SAR1A (IntAct/BioGRID) [PMID 29568061, 35844135]; SASH3 (HPRD) [PMID 9094723]; SCAMP3 (IntAct/BioGRID) [PMID 29568061]; SCFD1 (IntAct/BioGRID) [PMID 29568061, 33961781]; SCFD2 (BioGRID) [PMID 33961781]; SCYL2 (IntAct/BioGRID) [PMID 29568061]; SCYL3 (IntAct/BioGRID) [PMID 29568061]; SEC13 (IntAct/BioGRID) [PMID 29568061]; SEC16A (IntAct/BioGRID) [PMID 29568061]; SEC22B (IntAct/BioGRID/HPRD) [PMID 9094723, 28514442, 29568061, 33961781]; SEC23A (IntAct/BioGRID) [PMID 29568061]; SEC23B (IntAct/BioGRID) [PMID 29568061]; SEC23IP (IntAct/BioGRID) [PMID 29568061]; SEC24A (IntAct/BioGRID) [PMID 29568061]; SEC24B (IntAct/BioGRID) [PMID 29568061]; SEC31A (IntAct/BioGRID) [PMID 29568061]; SEC61B (BioGRID) [PMID 34079125]; SEC62 (BioGRID) [PMID 34079125].
BET1 interacts with SEC63 (IntAct/BioGRID) [PMID 29568061]; SERPINH1 (IntAct/BioGRID) [PMID 29568061]; SLC12A2 (IntAct/BioGRID) [PMID 29568061]; SLC12A4 (IntAct/BioGRID) [PMID 29568061]; SLC25A1 (IntAct/BioGRID) [PMID 29568061]; SLC25A10 (IntAct/BioGRID) [PMID 29568061]; SLC26A6 (IntAct/BioGRID) [PMID 32296183]; SLC2A1 (IntAct/BioGRID) [PMID 29568061]; SLC30A5 (IntAct/BioGRID) [PMID 29568061]; SLC30A6 (IntAct/BioGRID) [PMID 29568061]; SLC38A2 (IntAct/BioGRID) [PMID 29568061]; SLC39A14 (IntAct/BioGRID) [PMID 29568061]; SLC3A2 (IntAct/BioGRID) [PMID 29568061]; SLC4A7 (IntAct/BioGRID) [PMID 29568061]; SLC6A15 (IntAct/BioGRID) [PMID 29568061]; SLC7A14 (IntAct/BioGRID) [PMID 32296183]; SLC7A5 (IntAct/BioGRID) [PMID 29568061]; SMC1A (IntAct/BioGRID) [PMID 29568061]; SMC2 (IntAct/BioGRID) [PMID 29568061]; SMC3 (IntAct/BioGRID) [PMID 29568061]; SNAP23 (IntAct/BioGRID) [PMID 29568061]; SNAP29 (BioGRID) [PMID 33961781]; SNTG2 (BioGRID) [PMID 27404360]; SNX3 (IntAct/BioGRID) [PMID 29568061]; SNX6 (IntAct/BioGRID) [PMID 29568061].
BET1 interacts with SPRY2 (HPRD) [PMID 16189514]; SPRY4 (IntAct/BioGRID) [PMID 29568061]; SRPRA (IntAct/BioGRID) [PMID 29568061]; SRPRB (IntAct/BioGRID) [PMID 29568061]; SSMEM1 (IntAct/BioGRID) [PMID 32296183]; SSR1 (BioGRID) [PMID 34079125]; STAM (IntAct/BioGRID) [PMID 29568061]; STAM2 (IntAct/BioGRID) [PMID 29568061]; STAU1 (IntAct/BioGRID) [PMID 29568061]; STEAP3 (IntAct/BioGRID) [PMID 29568061]; STRBP (IntAct/BioGRID) [PMID 29568061]; STT3A (IntAct/BioGRID) [PMID 29568061]; STT3B (IntAct/BioGRID) [PMID 29568061]; STX10 (IntAct/BioGRID) [PMID 29568061]; STX12 (IntAct/BioGRID) [PMID 26344197, 29568061]; STX16 (IntAct/BioGRID) [PMID 29568061]; STX18 (IntAct/BioGRID) [PMID 26186194, 28514442, 33961781]; STX1A (IntAct/BioGRID) [PMID 32296183]; STX1B (IntAct/BioGRID) [PMID 32296183]; STX2 (IntAct/BioGRID) [PMID 32296183]; STX3 (BioGRID) [PMID 33961781]; STX4 (IntAct/BioGRID) [PMID 25416956, 32296183]; STX5 (IntAct/BioGRID/HPRD) [PMID 9094723, 11927603, 29568061, 33961781]; STX6 (IntAct/BioGRID) [PMID 29568061, 33961781]; STX7 (IntAct/BioGRID) [PMID 26344197, 29568061, 33961781].
BET1 interacts with STX8 (BioGRID) [PMID 33961781]; SURF6 (IntAct/BioGRID) [PMID 29568061]; SYAP1 (IntAct/BioGRID) [PMID 29568061]; TBC1D15 (BioGRID) [PMID 33961781]; TBC1D22B (IntAct/BioGRID) [PMID 29568061]; TBK1 (BioGRID) [PMID 33961781]; TCTN2 (IntAct/BioGRID) [PMID 26638075]; TCTN3 (IntAct/BioGRID) [PMID 26638075]; TECR (IntAct/BioGRID) [PMID 29568061]; TEX10 (IntAct/BioGRID) [PMID 29568061]; TFAM (IntAct/BioGRID) [PMID 29568061]; TFG (IntAct/BioGRID) [PMID 29568061]; TFRC (IntAct/BioGRID) [PMID 29568061]; TIMM44 (IntAct/BioGRID) [PMID 29568061]; TJAP1 (IntAct/BioGRID) [PMID 29568061]; TMCO5A (IntAct/BioGRID) [PMID 32296183]; TMEM17 (IntAct/BioGRID) [PMID 26638075]; TMEM216 (IntAct/BioGRID) [PMID 26638075]; TMEM237 (IntAct/BioGRID) [PMID 32296183]; TMEM33 (IntAct/BioGRID) [PMID 29568061]; TMEM35A (IntAct/BioGRID) [PMID 32296183]; TMEM52B (IntAct/BioGRID) [PMID 32296183]; TMEM74 (BioGRID) [PMID 33961781]; TMEM80 (IntAct/BioGRID) [PMID 32296183]; TMEM87A (IntAct/BioGRID) [PMID 29568061].
BET1 interacts with TMF1 (IntAct/BioGRID) [PMID 29568061]; TMT1A (BioGRID) [PMID 34079125]; TMX2 (IntAct/BioGRID) [PMID 32296183]; TNFRSF10B (IntAct/BioGRID) [PMID 29568061]; TRAPPC11 (IntAct/BioGRID) [PMID 29568061]; TRAPPC8 (IntAct/BioGRID) [PMID 29568061]; TRDN (IntAct/BioGRID) [PMID 28514442, 33961781]; TRIP11 (IntAct/BioGRID) [PMID 29568061]; TRIP13 (IntAct/BioGRID) [PMID 29568061]; TRMT10C (IntAct/BioGRID) [PMID 29568061]; TRMT1L (IntAct/BioGRID) [PMID 29568061]; TTYH1 (BioGRID) [PMID 33961781]; UBIAD1 (IntAct/BioGRID) [PMID 29568061]; UBR4 (IntAct/BioGRID) [PMID 29568061]; UNC5B (IntAct/BioGRID) [PMID 29568061]; USE1 (BioGRID) [PMID 33961781]; USHBP1 (IntAct/BioGRID/HPRD) [PMID 16189514]; USO1 (IntAct/BioGRID) [PMID 11927603, 29568061]; USP8 (IntAct/BioGRID) [PMID 29568061]; VAMP3 (IntAct/BioGRID) [PMID 29568061]; VAMP5 (BioGRID) [PMID 33961781]; VAMP7 (IntAct/BioGRID) [PMID 29568061, 33961781]; VAMP8 (IntAct/BioGRID) [PMID 29568061, 33961781]; VANGL1 (IntAct/BioGRID) [PMID 29568061]; VAPA (IntAct/BioGRID) [PMID 29568061].
BET1 interacts with VAPB (IntAct/BioGRID) [PMID 29568061]; VDAC2 (IntAct/BioGRID) [PMID 29568061]; VPS13B (IntAct/BioGRID) [PMID 29568061]; VPS45 (IntAct/BioGRID) [PMID 29568061]; VPS51 (IntAct/BioGRID) [PMID 29568061]; VTI1A (IntAct/BioGRID) [PMID 29568061, 33961781]; VTI1B (BioGRID) [PMID 33961781]; WASHC2A (IntAct/BioGRID) [PMID 29568061]; WDR11 (IntAct/BioGRID) [PMID 29568061]; WDR6 (IntAct/BioGRID) [PMID 29568061]; XPOT (IntAct/BioGRID) [PMID 29568061]; YKT6 (IntAct/BioGRID) [PMID 29568061, 33961781]; ZC3HAV1 (IntAct/BioGRID) [PMID 29568061]; ZFPL1 (IntAct/BioGRID) [PMID 29568061, 34079125]; ZFYVE16 (IntAct/BioGRID) [PMID 29568061]; ZNF512 (IntAct/BioGRID) [PMID 29568061]; ZW10 (BioGRID) [PMID 33961781].